Organism: Homo sapiens
Source: CellMarker 2.0
Tissue: Intestine
Condition: Colorectal Cancer

Marker genes (2):
- CD19 (CD19 molecule): review (PMID 33193391)
- LOC102723407 (immunoglobulin heavy variable 4-38-2-like): reported as IgA; review (PMID 33193391)

Cell type: IgA+ Regulatory B cell, Intestine, Colorectal Cancer
Papers: Phenotypes, Functions, and Clinical Relevance of Regulatory B Cells in Cancer. Frontiers in immunology 2020 (PMID 33193391)
